2-AMINOANTHRACENE
Homo sapiens, DGIdb

Targets (4):
- ALDH1A1 (aldehyde dehydrogenase 1 family member A1): DTC
- HSD17B10 (hydroxysteroid 17-beta dehydrogenase 10): DTC
- NFE2L2 (NFE2 like bZIP transcription factor 2): DTC
- TP53 (tumor protein p53): DTC
